GO term: tetrahydrofolate interconversion
Species: Candidozyma auris
Database: Gene Ontology annotations
Description: The chemical reactions and pathways by which one-carbon (C1) units are transferred between tetrahydrofolate molecules, to synthesize other tetrahydrofolate molecules.
Identifier: GO:0035999
Synonyms: folate cycle; folate transformations
Parent terms: is a one-carbon metabolic process; is a tetrahydrofolate biosynthetic process
Aspect: biological process
Evidence codes: IEA electronic annotation

Genes annotated directly (2):
- B9J08_003791: acts upstream of or within, IEA
- B9J08_005225: acts upstream of or within, IEA
